Scaffolding anchor of CK1 domain containing (SACK1)
Homo sapiens, HGNC gene groups

References: PMID:41537969, PMID:29871876, PMID:29789297.

Identifier: HGNC group 1814

Members (8):
- SACK1A (scaffolding CK1 anchoring protein A)
- SACK1B (scaffolding CK1 anchoring protein B)
- SACK1C (scaffolding CK1 anchoring protein C)
- SACK1D (scaffolding CK1 anchoring protein D)
- SACK1E (scaffolding CK1 anchoring protein E)
- SACK1F (scaffolding CK1 anchoring protein F)
- SACK1G (scaffolding CK1 anchoring protein G)
- SACK1H (scaffolding CK1 anchoring protein H)
